spinocerebellar ataxia 46
Mus musculus, Alliance of Genome Resources disease annotations

An autosomal dominant cerebellar ataxia that has material basis in heterozygous mutation in the PLD3 gene on chromosome 19q13.

Identifier: DOID:0080288
Synonyms: autosomal dominant spinocerebellar ataxia 46 with sensory axonal neuropathy; PLD3-related condition; SCA46
Parent terms: is a autosomal dominant cerebellar ataxia
Evidence codes: IEA electronic annotation

Associated genes (1):
- Pld3 (phospholipase D family member 3): implicated via orthology, IEA based on PLD3 (Hsa)
